GO term: actin filament debranching
Species: Candida albicans SC5314
Database: Gene Ontology annotations
Description: An actin filament severing process that results in the removal of actin filament branches specifically at the branch points.
Identifier: GO:0071846
Parent terms: is a actin filament severing
Aspect: biological process
Evidence codes: IBA biological aspect of ancestor

Genes annotated directly (1):
- CAALFM_C600660CA (uncharacterized protein): involved in, IBA
